# peptidyl-serine phosphorylation

Organism: Rattus norvegicus
Source: Gene Ontology annotations
Aspect: biological process
Evidence codes: IDA direct assay; IMP mutant phenotype; ISS sequence or structural similarity

The phosphorylation of peptidyl-serine to form peptidyl-O-phospho-L-serine.

Genes annotated directly (7):
- Dyrk1a (dual specificity tyrosine phosphorylation regulated kinase 1A): involved in, IDA PMID:22767602
- Pdk2 (pyruvate dehydrogenase kinase 2): involved in, IDA PMID:11486000
- Uhmk1 (U2AF homology motif kinase 1): involved in, IDA PMID:9287318
- Cdk1 (cyclin-dependent kinase 1): involved in, IDA PMID:9753325
- Mapk1 (mitogen activated protein kinase 1): acts upstream of or within, IDA PMID:7768935
- Prkaca (protein kinase cAMP-activated catalytic subunit alpha): involved in, IMP PMID:17190793
- Pdk1 (pyruvate dehydrogenase kinase 1): involved in, IDA PMID:11486000

Genes annotated directly: involved in, ISS (5):
- Pck1 (phosphoenolpyruvate carboxykinase 1)
- Rps6kb1 (ribosomal protein S6 kinase B1)
- Mapk8 (mitogen-activated protein kinase 8)
- Prkcd (protein kinase C, delta)
- Gsk3b (glycogen synthase kinase 3 beta)

Identifier: GO:0018105
Parent terms: is a protein phosphorylation
